# PMC3128624__F6

Organism: Homo sapiens
Source: Harmonizome dataset PFOCR Pathway Figure Associations 2023
Set type: pathway

NRF2 Activation Restores Disease Related Metabolic Deficiencies in Olfactory Neurosphere-Derived Cells from Patients with Sporadic Parkinson's Disease (Pathway Figure Optical Character Recognition, )

Genes (7):
- DNAJB14 (DnaJ heat shock protein family (Hsp40) member B14)
- FOS (Fos proto-oncogene, AP-1 transcription factor subunit)
- JUND (JunD proto-oncogene, AP-1 transcription factor subunit)
- MAFF (MAF bZIP transcription factor F)
- MAFG (MAF bZIP transcription factor G)
- RELA (RELA proto-oncogene, NF-kB subunit)
- TP53 (tumor protein p53)

Study: PMC3128624
Link: https://pfocr.wikipathways.org/figures/PMC3128624__F6.html
